# TG(18:1(11Z)/20:2n6/24:1(15Z))

Organism: Homo sapiens
Source: Harmonizome dataset HMDB Metabolites of Enzymes
Set type: metabolite
Association: protein-metabolite associations by manual literature curation
Measurement: association by literature curation

Genes (34):
APOA1, APOA4, APOA5, APOB, APOC3, APOE, CD36, CEL, CES1, CETP, CPT1A, CPT1B, CPT2, DGAT1, DGAT2, LIPA, LIPC, LIPE, LIPF, LIPG, LPL, MGLL, MOGAT1, MOGAT2, MOGAT3,
MTTP, P4HB, PLB1, PNLIP, PNLIPRP1, PNLIPRP2, PNPLA3, PNPLA4, SLC27A1

Link: http://www.hmdb.ca/metabolites/HMDB49434
